# muscle cell migration

Organism: Mus musculus
Source: miEAA, miRPathDB GO Biological process mature

microRNAs (3):
mmu-miR-186-5p, mmu-miR-2861, mmu-miR-142a-5p
